Set: HTR1F
Species: Homo sapiens
Database: Harmonizome dataset Pathway Commons Protein-Protein Interactions
Description: 5-hydroxytryptamine (serotonin) receptor 1F, G protein-coupled.  (NCBI Entrez Gene Database, 3355)
Link: http://www.ncbi.nlm.nih.gov/gene/3355
Set type: interacting protein
Association: protein-protein associations from low-throughput or high-throughput protein-protein interaction data
Measurement: association by data aggregation

Genes (16):
- CAV1 (caveolin 1)
- SNAP23 (synaptosome associated protein 23)
- VAMP1 (vesicle associated membrane protein 1)
- GRK4 (G protein-coupled receptor kinase 4)
- GRK2 (G protein-coupled receptor kinase 2)
- VAMP8 (vesicle associated membrane protein 8)
- SNAP25 (synaptosome associated protein 25)
- STX3 (syntaxin 3)
- VAMP3 (vesicle associated membrane protein 3)
- GRK1 (G protein-coupled receptor kinase 1)
- GRK3 (G protein-coupled receptor kinase 3)
- SNAP29 (synaptosome associated protein 29)
- VAMP2 (vesicle associated membrane protein 2)
- GRK5 (G protein-coupled receptor kinase 5)
- GRK6 (G protein-coupled receptor kinase 6)
- GRK7 (G protein-coupled receptor kinase 7)
